PIP(18:1(9Z)/16:0)
Homo sapiens, Harmonizome dataset HMDB Metabolites of Enzymes

Link: http://www.hmdb.ca/metabolites/HMDB09970
Set type: metabolite
Association: protein-metabolite associations by manual literature curation
Measurement: association by literature curation

Genes (80):
ACAP1 ASAP1 ATP10A ATP10B ATP10D ATP11A ATP11B ATP11C ATP8A1 ATP8A2 ATP8B1 ATP8B2 ATP8B3 ATP8B4 ATP9A CAVIN2 INPP5D INPPL1 PIGA PIGB PIGC PIGF PIGG PIGH PIGL
PIGM PIGN PIGO PIGQ PIGS PIGT PIGU PIGV PIGW PIGX PIGY PIGZ PIK3C3 PIK3CA PIK3CB PIK3CD PIK3CG PIP4P1 PIP4P2 PISD PITPNA PITPNB PITPNC1 PITPNM1 PITPNM2
PITPNM3 PLA1A PLCB1 PLCB2 PLCB3 PLCB4 PLCD1 PLCD3 PLCD4 PLCE1 PLCG1 PLCG2 PLCH1 PLCH2 PLCXD1 PLCXD2 PLCXD3 PLCZ1 PLEKHA8 PLSCR1 PLSCR2 PLSCR3 PLSCR4 PLSCR5 PLTP
PREX1 PTDSS1 PTDSS2 PTEN TPTE2
